# natural killer cell, thymus

Organism: Homo sapiens
Source: Human Reference Atlas ASCT+B tables
Organ: thymus
References: https://doi.org/10.1126/science.aay3224; https://doi.org/10.4049/jimmunol.166.4.2194

Gene markers (10):
- CMC1 (C-X9-C motif containing 1)
- GNLY (granulysin)
- HOPX (HOP homeobox)
- KLRB1 (killer cell lectin like receptor B1)
- KLRC1 (killer cell lectin like receptor C1)
- KLRD1 (killer cell lectin like receptor D1)
- KLRF1 (killer cell lectin like receptor F1)
- NKG7 (natural killer cell granule protein 7)
- TYROBP (transmembrane immune signaling adaptor TYROBP)
- XCL2 (X-C motif chemokine ligand 2)

Located in: medulla of thymus
